Gene set: CTBP2 (part 1 of 3)
Species: Homo sapiens
Database: Harmonizome dataset ENCODE Transcription Factor Targets
Description: C-terminal binding protein 2. This gene produces alternative transcripts encoding two distinct proteins. One protein is a transcriptional repressor, while the other isoform is a major component of specialized synapses known as synaptic ribbons. Both proteins contain a NAD+ binding domain similar to NAD+-dependent 2-hydroxyacid dehydrogenases. A portion of the 3' untranslated region was used to map this gene to chromosome 21q21.3; however, it was noted that similar loci elsewhere in the genome are likely. Blast analysis shows that this gene is present on chromosome 10. Several transcript variants encoding two different isoforms have been found for this gene. [provided by RefSeq, Feb 2014] (NCBI Entrez Gene Database, 1488)
Link: http://www.ncbi.nlm.nih.gov/gene/1488
Set type: transcription factor
Association: target gene-transcription factor associations by binding of transcription factor near transcription start site of gene
Measurement: transcription factor DNA-binding by ChIP-seq

Genes (6156):
A4GALT, AAAS, AADAT, AAK1, AAMDC, AANAT, AARD, AASS, ABCA1, ABCA15P, ABCA17P, ABCA3, ABCA5, ABCB10, ABCB8, ABCC8, ABCD3, ABCE1, ABCG4, ABHD12, ABHD13, ABHD17B, ABHD2, ABHD3, ABHD5,
ABHD6, ABLIM2, ABLIM3, ABRACL, ABRAXAS1, ABRAXAS2, ABT1, ABTB2, ABTB3, ACAA2, ACAD11, ACAD8, ACADL, ACADM, ACAP1, ACAP3, ACBD5, ACBD6, ACCS, ACD, ACER2, ACHE, ACLY, ACOT9, ACOX1,
ACOXL, ACP6, ACSF3, ACSL3, ACSS1, ACSS3, ACTA1, ACTA2, ACTB, ACTG1, ACTL10, ACTN1, ACTN3, ACTR1A, ACTR3, ACTRT3, ACVR1C, ACVR2B, ACY1, ADAM12, ADAM19, ADAM22, ADAM23, ADAMTS1, ADAMTS10,
ADAMTS15, ADAMTS16, ADAMTS18, ADAMTS2, ADAMTS20, ADAMTS3, ADAMTS4, ADAMTS5, ADAMTS8, ADAMTS9, ADAMTS9-AS2, ADAMTSL3, ADARB1, ADAT1, ADAT3, ADCK1, ADCY2, ADCY5, ADCY6, ADCY8, ADCYAP1, ADD1, ADGRA2, ADGRB2, ADGRB3,
ADGRG6, ADGRL2, ADGRL4, ADGRV1, ADIRF, ADISSP, ADK, ADM, ADNP, ADO, ADORA1, ADORA2A-AS1, ADORA2B, ADPGK, ADPRH, ADRA1A, ADRA1D, ADRA2A, ADRA2B, ADRB1, ADRB2, ADRB3, AFAP1, AFAP1L1, AFAP1L2,
AFF1, AFF2, AFG2A, AFG2B, AFMID, AFTPH, AGA, AGAP1, AGAP3, AGBL5, AGFG2, AGK, AGL, AGMAT, AGO2, AGO3, AGPAT2, AGPAT3, AGRN, AGTPBP1, AGTR1, AHCTF1, AHCYL2, AHDC1, AHNAK,
AHR, AIMP1, AJAP1, AJUBA, AK3, AK4, AK5, AK9, AKAIN1, AKAP1, AKAP12, AKAP9, AKIRIN2, AKR1B1, ALCAM, ALDH1A3, ALDH1L1, ALDH3A2, ALDH5A1, ALG11, ALG13, ALG5, ALG9, ALK, ALKAL1,
ALKAL2, ALKBH5, ALOXE3, ALPL, ALX1, ALX3, ALX4, AMDHD1, AMER1, AMER2, AMER3, AMFR, AMIGO1, AMIGO2, AMOT, AMOTL1, AMOTL2, AMPD3, AMPH, AMZ2, AMZ2P1, ANAPC10, ANAPC13, ANAPC2, ANAPC4,
ANAPC5, ANK2, ANK3, ANKAR, ANKDD1A, ANKIB1, ANKK1, ANKRD12, ANKRD13A, ANKRD13B, ANKRD17, ANKRD18A, ANKRD18DP, ANKRD19P, ANKRD30BL, ANKRD31, ANKRD33B, ANKRD34C, ANKRD36BP2, ANKRD37, ANKRD46, ANKRD49, ANKRD50, ANKRD53, ANKRD63,
ANKS1B, ANKS6, ANKZF1, ANLN, ANO2, ANO5, ANO6, ANP32A, ANP32B, ANTKMT, ANTXR1, ANTXR2, ANXA2, ANXA2R, ANXA3, ANXA4, ANXA5, ANXA6, ANXA9, AOX1, AP1S1, AP1S2, AP1S3, AP2A1, AP2A2,
AP3B1, AP3M1, AP3S1, AP3S2, AP4B1, AP4E1, AP5M1, AP5S1, APAF1, APBA1, APBB1, APBB2, APCDD1L, APH1A, APLF, APLN, APLP2, APMAP, APOA1, APOB, APOL2, APOLD1, APOO, AQP3, AQP4-AS1,
AQR, ARAP2, ARAP3, ARC, ARF3, ARF4, ARFGEF1, ARFGEF3, ARFIP1, ARFRP1, ARG2, ARHGAP10, ARHGAP12, ARHGAP17, ARHGAP20, ARHGAP21, ARHGAP23, ARHGAP24, ARHGAP29, ARHGAP31, ARHGAP33, ARHGAP42, ARHGAP44, ARHGAP5, ARHGAP5-AS1,
ARHGAP6, ARHGEF10, ARHGEF10L, ARHGEF11, ARHGEF12, ARHGEF17, ARHGEF19, ARHGEF2, ARHGEF25, ARHGEF3, ARHGEF40, ARHGEF7, ARHGEF9, ARID2, ARID3A, ARID4B, ARID5A, ARK2C, ARK2N, ARL1, ARL10, ARL15, ARL2, ARL2-SNX15, ARL2BP,
ARL3, ARL4A, ARL5C, ARL6, ARL6IP4, ARL6IP6, ARL8A, ARL9, ARMC5, ARMC8, ARMCX2, ARMH3, ARMH4, ARNT2, ARPC2, ARPC3, ARPC4, ARPC4-TTLL3, ARPC5, ARPC5L, ARRB1, ARSB, ARSI, ARSJ, ARSK,
ARTN, ARV1, ARVCF, ARX, AS3MT, ASAH1, ASAP1, ASB3, ASB6, ASB8, ASCL1, ASCL4, ASF1A, ASF1B, ASH2L, ASIC1, ASIC2, ASNS, ASPH, ASPM, ASS1, ASTN1, ASTN2, ASXL1, ATAD1,
ATAD2, ATAD2B, ATE1, ATF1, ATF2, ATF7IP2, ATG101, ATG12, ATG16L2, ATG2B, ATG3, ATG9A, ATL1, ATL3, ATN1, ATOH1, ATOH8, ATOSA, ATP10A, ATP11A, ATP11B, ATP13A2, ATP1A1, ATP1A2, ATP1B1,
ATP1B3, ATP23, ATP2A3, ATP2B4, ATP5MC3, ATP5MG, ATP5MK, ATP5PF, ATP6V0E2, ATP6V1A, ATP6V1B2, ATP6V1C2, ATP6V1D, ATP7B, ATP8A1, ATP8A2, ATP8B1, ATP9B, ATR, ATRIP, ATRNL1, ATXN1, ATXN1L, ATXN2, ATXN7L2,
AUP1, AUTS2, AVPR1B, AXIN2, AXL, AZI2, AZIN1, B2M, B3GALNT1, B3GALNT2, B3GALT4, B3GALT5-AS1, B3GAT1, B3GAT2, B3GLCT, B3GNT2, B3GNT3, B3GNT5, B3GNT9, B4GALNT1, B9D1, BABAM2, BACE1, BACE2, BACH2,
BAG2, BAG3, BAHCC1, BAHD1, BAIAP3, BAMBI, BANF1, BANK1, BANP, BARHL1, BARHL2, BARX1, BARX2, BASP1, BASP1-AS1, BATF3, BAZ1A, BAZ1B, BAZ2A, BAZ2B, BBIP1, BBS10, BBS12, BBX, BCAM,
BCAP29, BCAR1, BCAR3, BCAS4, BCAT1, BCAT2, BCDIN3D, BCKDK, BCL11A, BCL11B, BCL2, BCL2L1, BCL2L11, BCL2L13, BCL2L2, BCL2L2-PABPN1, BCL6, BCL9, BCL9L, BCOR, BCRP2, BCS1L, BDNF, BEAN1, BEND3,
BEND4, BEND6, BEST2, BHLHE22, BHLHE40, BHLHE41, BHMT, BICC1, BICD1, BIN1, BIRC6, BIVM, BLCAP, BLOC1S1, BLOC1S1-RDH5, BLOC1S6, BMAL1, BMAL2, BMF, BMP1, BMP2, BMP2K, BMP3, BMP6, BMP7,
BMP8B, BMPER, BMPR1B, BMPR2, BNC1, BNC2, BNIP1, BOC, BOK, BOK-AS1, BOLL, BORA, BPNT2, BRCA2, BRINP1, BRINP2, BRINP3, BRIX1, BRMS1L, BRWD1, BRWD1-AS1, BSX, BTAF1, BTBD1, BTBD10,
BTBD17, BTBD19, BTBD3, BTBD7, BTBD9, BTC, BTF3, BTG3, BTRC, BUB3, C10orf67, C10orf95, C11orf87, C11orf96, C12orf42, C12orf57, C14orf39, C15orf61, C17orf100, C17orf75, C18ORF21, C18orf54, C1GALT1, C1orf115, C1orf159,
C1orf21, C1orf216, C1orf220, C1orf53, C1orf56, C1orf87, C1orf94, C1QL2, C1QL3, C1QL4, C1QTNF4, C1QTNF6, C1RL, C1RL-AS1, C20orf204, C21orf91, C2CD3, C2CD4A, C2CD4D, C2CD5, C2orf42, C2orf76, C3orf38, C3orf52, C3orf70,
C3orf80, C4orf33, C4orf36, C4orf46, C5orf24, C6orf141, C6orf89, C7orf25, C8orf34, C8orf58, C8orf82, C9orf50, C9orf85, CA10, CA11, CA13, CA14, CA2, CA8, CAB39L, CABCOCO1, CABP1, CACHD1, CACNA1B, CACNA1C,
CACNA1D, CACNA1E, CACNA1G, CACNA1S, CACNA2D1, CACNA2D3, CACNB2, CACNB3, CACNB4, CACNG4, CADM1, CADM2, CADM3, CADPS, CADPS2, CAHM, CALB1, CALB2, CALCA, CALCB, CALCR, CALD1, CALHM6, CALM1, CALM2,
CALM3, CALR, CAMK1D, CAMK2D, CAMK2N1, CAMK4, CAMKK2, CAMKMT, CAMLG, CAMSAP2, CAMTA2, CAND1, CAP1, CAP2, CAPN1, CAPRIN1, CAPRIN2, CAPS2, CAPZA1, CARHSP1, CARINH, CARMIL1, CARMIL3, CARNMT1, CASC15,
CASC2, CASD1, CASKIN2, CASP6, CASP7, CASR, CAST, CASZ1, CATSPERZ, CAV1, CAV2, CAVIN1, CAVIN3, CBLL1, CBLN1, CBLN4, CBR3, CBX1, CBX3, CBX3P2, CBX4, CBX6, CBX8, CBY1, CCBE1,
CCDC102B, CCDC106, CCDC107, CCDC110, CCDC122, CCDC124, CCDC13, CCDC136, CCDC140, CCDC148, CCDC157, CCDC163, CCDC171, CCDC172, CCDC175, CCDC184, CCDC186, CCDC28B, CCDC3, CCDC38, CCDC50, CCDC6, CCDC61, CCDC63, CCDC71L,
CCDC77, CCDC78, CCDC8, CCDC82, CCDC83, CCDC85A, CCDC85B, CCDC85C, CCDC88A, CCDC88C, CCDC90B, CCDC92, CCDC93, CCDC97, CCL27, CCN1, CCN2, CCN3, CCNA1, CCND2, CCNDBP1, CCNE2, CCNG1, CCNG2, CCNI,
CCNJL, CCNO, CCP110, CCPG1, CCR10, CCSER2, CD177, CD1D, CD274, CD276, CD2BP2, CD38, CD44, CD47, CD55, CD63, CD70, CD74, CD9, CD99P1, CDC14A, CDC26, CDC27, CDC37, CDC37L1,
CDC42, CDC42EP1, CDC42EP3, CDC42EP4, CDC42SE1, CDC42SE2, CDC45, CDC50A, CDC50B, CDC7, CDC73, CDCA7, CDCA7L, CDCP1, CDH1, CDH11, CDH2, CDH22, CDH23, CDH3, CDH4, CDH6, CDH7, CDH8, CDIPT,
CDK16, CDK17, CDK18, CDK19, CDK4, CDK5, CDK5RAP1, CDK6, CDK9, CDKL2, CDKL5, CDKN1B, CDKN1C, CDKN2A, CDKN2A-AS1, CDKN2AIP, CDKN2B, CDKN2B-AS1, CDKN2C, CDS2, CDT1, CDX2, CEBPA, CEBPB, CEBPD,
CEBPG, CECR3, CELF4, CELSR1, CELSR3, CEMIP, CEMIP2, CEND1, CENPL, CENPS, CENPS-CORT, CENPT, CENPU, CEP104, CEP131, CEP135, CEP170, CEP170B, CEP19, CEP290, CEP57, CEP57L1, CEP63, CEP68, CEPT1,
CERKL, CERS4, CERS6, CERT1, CETN4P, CFAP276, CFAP298, CFAP410, CFAP52, CFAP68, CFAP77, CFAP97D1, CFL1, CFL1P1, CFL2, CFTR, CGGBP1, CGNL1, CGREF1, CGRRF1, CH25H, CHAC1, CHAC2, CHAF1A, CHAT,
CHCHD10, CHCHD3, CHCHD4, CHCHD6, CHCT1, CHD1L, CHD3, CHD8, CHD9, CHDH, CHEK1, CHGB, CHI3L1, CHIC2, CHKA, CHL1, CHLSN, CHMP2B, CHMP4B, CHN1, CHN2, CHP1, CHPF, CHPF2, CHRAC1,
CHRD, CHRM2, CHRNA3, CHRNA4, CHRNB2, CHST11, CHST13, CHST15, CHST2, CHST3, CHST4, CHST8, CHST9, CHSY3, CHTF8, CIAO1, CIAO2A, CIBAR1, CIBAR1-DT, CIDEA, CIMIP5, CIP2A, CIPC, CIROZ, CIRSR,
CISD1, CISD2, CISH, CITED1, CITED2, CKS1B, CLASP1, CLASP2, CLCC1, CLCF1, CLCN3, CLDN1, CLDN23, CLDN4, CLDN6, CLDN9, CLDND1, CLEC14A, CLIC4, CLIP2, CLK1, CLK4, CLMP, CLN5, CLOCK,
CLPP, CLSPN, CLSTN2, CLTA, CLTB, CLTC, CLU, CLVS1, CLVS2, CLYBL, CMAS, CMBL, CMC1, CMPK1, CMPK2, CMSS1, CMTM8, CMTR2, CNGA3, CNIH1, CNIH3, CNKSR3, CNMD, CNN3, CNNM1,
CNOT10, CNOT2, CNOT6L, CNOT7, CNOT8, CNOT9, CNPPD1, CNPY1, CNPY2, CNR1, CNRIP1, CNTFR, CNTLN, CNTN1, CNTN4, CNTN5, CNTNAP2, CNTNAP5, CNTROB, COA1, COBL, COBLL1, COCH, COG2, COL11A1,
COL12A1, COL13A1, COL14A1, COL15A1, COL16A1, COL18A1, COL19A1, COL1A2, COL21A1, COL22A1, COL23A1, COL24A1, COL25A1, COL27A1, COL2A1, COL4A1, COL4A2, COL4A3, COL4A4, COL5A1, COL8A1, COL9A3, COLCA1, COLEC12, COLGALT2,
COMMD2, COMMD3, COMMD3-BMI1, COMMD6, COMMD8, COMTD1, COPS7A, COPS7B, COQ4, COQ6, COQ7, COQ8A, CORO1C, CORO2A, COTL1, COX14, COX15, COX20, COX7C, COX8A, COXFA4, COXFA4L2, CPD, CPE, CPEB2,
CPEB3, CPLANE1, CPLX1, CPNE1, CPNE2, CPNE4, CPNE5, CPNE7, CPNE8, CPOX, CPPED1, CPQ, CPSF3, CPT1C, CPT2, CPXM1, CPXM2, CR2, CRABP2, CRB2, CRB3, CREB3, CREB3L1, CREB3L2, CREG1,
CRELD1, CRH, CRHBP, CRIM1, CRIP1, CRIP3, CRIPTO, CRKL, CRLF3, CRMP1, CRNDE, CROCC, CROT, CRPPA, CRTAC1, CRTAP, CRTC3, CRY1, CRYBA2, CRYBB2P1, CRYBG1, CRYGN, CRYL1, CRYM, CS,
CSAD, CSF1, CSGALNACT2, CSMD1, CSMD2, CSMD3, CSNK1A1, CSNK1G1, CSNK2A2, CSPG4, CSPP1, CSRNP1, CSRP2, CST3, CT62, CTAGE7P, CTBP1, CTBP1-DT, CTBP2, CTC1, CTCF, CTDNEP1, CTDP1, CTDSP1, CTDSPL,
CTF1, CTIF, CTNNA1, CTNNB1, CTNND2, CTPS1, CTPS2, CTSB, CTSC, CTSV, CTTNBP2, CTU1, CTU2, CUL1, CUL2, CUL4A, CUTC, CUX2, CUZD1, CWH43, CXCL12, CXCL14, CXCL2, CXCL5, CXCL6,
CXCR4, CXorf58, CXXC4, CXXC5, CYB561, CYB5A, CYB5D1, CYB5R4, CYBRD1, CYFIP1, CYFIP2, CYP1B1, CYP20A1, CYP24A1, CYP26A1, CYP26B1, CYP27A1, CYP27B1, CYP2U1, CYP39A1, CYP4V2, CYP51A1, CYP7B1, CYREN, CYRIB,
CYYR1, CZIB, D2HGDH, DAB1, DAB2, DACH1, DACT1, DACT3, DAD1, DAG1, DALRD3, DANCR, DAP, DAP3, DAPK1, DAPK2, DAPK3, DARS1, DARS2, DBF4, DBI, DBIL5P, DBNDD2, DBP, DBX1,
DBX2, DCAF1, DCAF10, DCAF11, DCAF13, DCAF17, DCAF5, DCBLD1, DCBLD2, DCC, DCHS1, DCHS2, DCK, DCLK1, DCLK2, DCLRE1A, DCLRE1B, DCP1A, DCP1B, DCPH1, DCTD, DCTPP1, DCUN1D2, DCUN1D3, DCUN1D4,
DDAH1, DDHD1, DDHD2, DDIAS, DDIT3, DDIT4, DDN, DDX1, DDX18, DDX31, DDX50, DDX51, DDX59, DDX60, DECR1, DEDD, DEGS1, DENND11, DENND1B, DENND3, DENND4A, DENND6A, DEPDC1B, DEPDC7, DEPTOR,
DERA, DFFB, DGAT2, DGCR6, DGCR8, DGKE, DGKG, DGKH, DGKI, DGKK, DGKZ, DHCR24, DHCR7, DHRS12, DHRS13, DHRS3, DHRS4, DHRS4-AS1, DHX30, DIAPH1, DIAPH2, DIAPH3, DICER1, DICER1-AS1, DIP2A,
DIPK1A, DIPK1C, DIPK2A, DIS3, DIS3L2, DISC1, DISP3, DIXDC1, DKFZP434J0226, DKK1, DKK2, DLD, DLEU1, DLEU2, DLEU7, DLGAP1, DLL1, DLL4, DLX1, DLX2, DLX3, DLX4, DLX5, DLX6, DLX6-AS1,
DMRT1, DMRT3, DMRTA1, DMRTA2, DMTF1, DMXL2, DNA2, DNAAF10, DNAAF2, DNAH10, DNAH11, DNAJA2, DNAJB11, DNAJB12, DNAJB14, DNAJB2, DNAJB5, DNAJC1, DNAJC10, DNAJC14, DNAJC22, DNAJC25, DNAJC25-GNG10, DNAJC3, DNAJC6,
DNAJC9, DNAJC9-AS1, DNASE1L2, DNASE2, DNER, DNM1L, DNM3, DNMT3A, DOCK10, DOCK11, DOCK3, DOCK4, DOCK5, DOCK8, DOCK8-AS1, DOCK9, DOK1, DOK5, DOK6, DONSON, DOP1A, DORIP1, DPF1, DPF3, DPH1,
DPH7, DPP3, DPP4, DPP6, DPP8, DPY19L1, DPY19L4, DPYD, DPYSL2, DPYSL4, DPYSL5, DR1, DRAM1, DRAM2, DRC8, DRD1, DRD2, DRD4, DRG2, DSC2, DSC3, DSCC1, DSG2, DSP, DSTN,
DTD1, DTL, DTNA, DTNBP1, DTWD1, DTWD2, DTX3L, DTX4, DUOX1, DUOX2, DUOXA1, DUOXA2, DUSP1, DUSP10, DUSP12, DUSP14, DUSP28, DUSP3, DUSP4, DUSP5, DUSP6, DUT, DXO, DYM, DYNC1I1,
DYNC1I2, DYNC1LI1, DYNC2H1, DYNLL1, DYNLT4, DYRK2, DYRK3, DYSF, DZANK1, DZIP1, DZIP1L, DZIP3, E2F1, E2F2, E2F3, E2F5, E2F7, E2F8, EAF1, EARS2, EBAG9, EBF1, EBF2, EBF3, EBPL,
ECD, ECE1, ECEL1, ECEL1P2, ECHDC1, ECHDC2, ECI1, ECPAS, EDA, EDARADD, EDEM1, EDEM3, EDIL3, EDN1, EDNRA, EED, EEF1A1, EEF1AKMT2, EEF1AKMT3, EEF1DP3, EEF2K, EEPD1, EFCAB7, EFCC1, EFEMP1,
EFEMP2, EFL1, EFNA1, EFNA4, EFNA5, EFNB2, EFR3A, EFS, EGFEM1P, EGFLAM, EGFR, EGR1, EGR2, EGR3, EGR4, EHBP1L1, EHD3, EHD4, EI24, EIF1AD, EIF1B, EIF2AK4, EIF2B1, EIF2B2, EIF2B4,
EIF2B5, EIF2S1, EIF2S3, EIF3F, EIF3J, EIF4A2, EIF4E1B, EIF4E2, EIF4EBP1, EIF4ENIF1, EIF4G2, EIF4H, EIF5B, EIPR1, ELAPOR1, ELAPOR2, ELAVL2, ELAVL3, ELF3, ELF4, ELFN2, ELK4, ELL2, ELL3, ELMO1,
ELMOD1, ELMOD2, ELOC, ELOVL2, ELOVL4, ELOVL5, ELOVL6, ELOVL7, ELP5, EMC1, EMC10, EMC2, EMC6, EMC7, EMC9, EMILIN2, EMILIN3, EML5, EML6, EMP2, EMSY, EMX1, EMX2OS, EN1, EN2,
ENC1, ENDOD1, ENO1, ENO1-AS1, ENO2, ENO3, ENO4, ENOPH1, ENOSF1, ENOX1, ENPP1, ENPP4, ENTPD4, ENTPD7, ENTREP3, ENY2, EOGT, EOMES, EPAS1, EPB41, EPB41L2, EPB41L3, EPB41L4A, EPB41L5, EPC1,
EPC2, EPCAM, EPCIP-AS1, EPDR1, EPHA1, EPHA2, EPHA4, EPHA5, EPHA6, EPHA7, EPHB1, EPHB3, EPHB4, EPHB6, EPHX2, EPHX3, EPHX4, EPM2A, EPN1, EPN3, EPOP, EPS15, EPS8, ERAP1, ERBB3,
ERBB4, ERBIN, ERC1, ERC2, ERC2-IT1, ERCC5, ERCC6, EREG, ERG, ERGIC1, ERH, ERICH5, ERICH6, ERLEC1, ERLIN1, ERO1B, ERVMER34-1, ESAM, ESD, ESF1, ESPL1, ESR2, ESRP1, ESRP2, ESRRG,
ESYT1, ESYT2, ESYT3, ETF1, ETFDH, ETNK1, ETNPPL, ETS2, ETV1, ETV3, ETV4, ETV5, ETV6, ETV7, EVA1C, EVC2, EVX1, EVX2, EWSR1, EXD1, EXD2, EXOC5, EXOSC8, EXOSC9, EXT1,
EXTL3, EYA1, EYA4, EZH2, EZR, F13A1, F2R, F2RL1, F3, FA2H, FAAH, FABP5, FADS1, FADS2, FADS3, FAF1, FAHD1, FAIM, FAM110C, FAM111A, FAM117B, FAM120A, FAM120A2P, FAM120AOS, FAM124A,
FAM131B, FAM131C, FAM133A, FAM135B, FAM149A, FAM149B1, FAM151B, FAM161A, FAM161B, FAM162A, FAM162B, FAM163A, FAM167A, FAM167B, FAM168A, FAM169A, FAM171B, FAM177A1, FAM181B, FAM184B, FAM201A, FAM20A, FAM20B, FAM216A, FAM218A,
FAM222A, FAM227B, FAM241A, FAM241B, FAM3B, FAM43A, FAM43B, FAM47E, FAM53A, FAM53C, FAM76B, FAM78B, FAM89A, FAM8A1, FAN1, FANCF, FANCG, FANCI, FANCL, FAR1, FARP1, FAS, FAS-AS1, FASN, FASTKD3,
FASTKD5, FAT1, FAT4, FAXC, FBLIM1, FBLL1, FBLN1, FBN1, FBN2, FBN3, FBP1, FBXL14, FBXL15, FBXL16, FBXL17, FBXL19, FBXL19-AS1, FBXL20, FBXL21P, FBXL7, FBXL8, FBXO10, FBXO15, FBXO22, FBXO24,
FBXO32, FBXO34, FBXO36, FBXO4, FBXO41, FBXO42, FBXO43, FBXO48, FBXO7, FBXW7, FBXW8, FCHO2, FCHSD2, FDFT1, FDPS, FDX1, FDXACB1, FECH, FEM1B, FEN1, FER, FERD3L, FERMT1, FERMT2, FEV,
FEZ1, FEZ2, FEZF1, FEZF2, FFAR4, FGD6, FGF10, FGF11, FGF13, FGF14, FGF14-IT1, FGF17, FGF19, FGF20, FGF3, FGF4, FGF5, FGF8, FGF9, FGFBP3, FGFR1, FGFR1OP2, FGFR2, FGFR3, FGGY,
FH, FHIP2A, FHOD1, FHOD3, FIBCD1, FIBP, FICD, FIG4, FIGLA, FIGN, FIGNL1, FIZ1, FJX1, FKBP10, FKBP14, FKBP4, FKBP5, FKBP7, FKBP9, FKRP, FLI1, FLII, FLJ12825, FLJ16779, FLJ33534,
FLJ42351, FLJ44511, FLNC, FLRT2, FLT1, FLT3, FLYWCH1, FLYWCH2, FMC1, FMN2, FMNL1, FMNL2, FN1, FNBP1L, FNDC3A, FNDC3B, FNDC8, FNIP1, FNIP2, FNTA, FOS, FOSL1, FOSL2, FOXA1, FOXA2,
FOXB1, FOXB2, FOXC1, FOXC2, FOXD1, FOXD2, FOXD3, FOXE1, FOXE3, FOXF1, FOXF2, FOXG1, FOXH1, FOXI2, FOXJ1, FOXJ2, FOXJ3, FOXL1, FOXL2, FOXL2NB, FOXN3, FOXO1, FOXO3, FOXP1, FOXP2,
FOXP4, FOXQ1, FRAS1, FRAT1, FRAT2, FREM2, FREM3, FRG1, FRMD3, FRMD4A, FRMPD4, FRRS1L, FRS2, FRY, FRZB, FSCN1, FSD1L, FSIP2, FST, FSTL1, FSTL4, FTCDNL1, FUCA2, FUS, FUT2,
FUT2BP, FUT4, FUT9, FXN, FXYD3, FXYD5, FXYD7, FYTTD1, FZD1, FZD10, FZD2, FZD3, FZD5, FZD8, FZD9, FZR1, G0S2, G3BP2, GAA, GAB1, GAB2, GABBR2, GABPA, GABPB1, GABPB1-IT1,
GABPB2, GABRA5, GABRB1, GABRB2, GABRG2, GABRG3, GAD1, GAD2, GADD45A, GADD45B, GADD45G, GALC, GALNT11, GALNT13, GALNT14, GALNT16, GALNT17, GALNT18, GALNT2, GALNT3, GALNT4, GALNT7, GALNT8, GALNTL6, GALR1,
GALR2, GALR3, GALT, GANAB, GAP43, GAR1, GAREM1, GARIN5A, GARS1, GART, GAS1, GAS2, GAS2L1, GAS2L3, GAS5, GASK1A, GATA2, GATA3, GATA4, GATA5, GATA6, GATAD1, GBA1, GBA1LP, GBA2,
GBE1, GBX1, GBX2, GCC2, GCH1, GCLC, GCLM, GCM2, GCN1, GCSH, GDAP1L1, GDE1, GDF6, GDF7, GDNF, GDPD5, GEM, GEMIN4, GEMIN7, GEMIN8P4, GEN1, GFM1, GFPT2, GFRA1, GFRA2,
GGA3, GGACT, GGCT, GGH, GGPS1, GGTA1P, GIN1, GINS1, GIT1, GJA3, GJB3, GJB6, GJC1, GJD2, GK5, GLB1, GLB1L2, GLB1L3, GLI1, GLI3, GLIPR2, GLIS3, GLOD4, GLP1R, GLRA3,
GLRA4, GLRB, GLS, GLTPD2, GLUL, GLYR1, GMDS, GMFB, GMPR, GNAI1, GNAL, GNAQ, GNAS-AS1, GNB2, GNB4, GNG12, GNG3, GNG4, GNG5, GNL3, GNPDA1, GOLGA4, GOLIM4, GOLM1, GORAB,
GORASP1, GORASP2, GP1BB, GPAA1, GPAT3, GPAT4, GPBP1L1, GPC1, GPC4, GPC5, GPC6, GPD1L, GPD2, GPER1, GPHN, GPM6A, GPN3, GPR108, GPR135, GPR137B, GPR149, GPR150, GPR158, GPR160, GPR161,
GPR176, GPR180, GPR3, GPR37, GPR50, GPR6, GPR62, GPR63, GPR88, GPRC5A, GPRC5C, GPRIN2, GPRIN3, GPX7, GRAMD1A, GRAMD1C, GRB14, GREB1L, GREM1, GRHL2, GRIA2, GRIA4, GRID1, GRID2, GRIK3,
GRIN2A, GRIN2B, GRIN2C, GRIN2D, GRIN3A, GRK3, GRK4, GRK5, GRM3, GRM4, GRM7, GRM8, GRP, GRPEL1, GRPEL2, GRSF1, GSAP, GSC, GSDMD, GSDME, GSE1, GSK3B, GSTA4, GSTCD, GSTO1
